central amygdaloid nucleus, medial part
Mus musculus (genes given as human orthologs), Harmonizome dataset Allen Brain Atlas Adult Mouse Brain Tissue Gene Expression Profiles

Set type: tissue
Association: gene-tissue associations by differential expression of gene across tissues
Measurement: gene expression by in situ hybridization

High expression (755):
RBSN, ZNF473, MST1, IRAK4, ATG2A, MAGI3, WFDC5, RXFP2, CHCT1, NPEPL1, SLC25A26, CCNJ, KLF8, ARAF, SLC35D3, PRPF38A, MYO15A, ABO, FRMD8, AMN1, ITK, CCDC116, ADGRG7, IGFALS, TRIM35,
METTL16, KLHL11, TFAP2C, DCBLD2, PLCXD3, GALNT6, MEGF10, CTRB2, GHRL, POP4, SEH1L, KLK9, MRPL33, AASS, SF3B5, TRUB1, PYROXD2, OLIG1, FAM185A, PGBD1, BLNK, CIDEC, TMEM179B, MOB3A, FUBP1,
SELENOW, TRIM42, MRPS16, OSMR, DBNDD2, NCF2, KLF14, SH3PXD2B, GCM2, NRIP2, OR1L6, CD80, RNF4, SPATA32, CYTH2, NSG1, WDR54, KIF23, CCAR2, MAGED1, PTGR2, SVOPL, GRPR, SPATA6, TWIST1,
WDR75, CDC14B, MANEA, TSPAN2, USP25, PPP1R9A, INCA1, TMED7, MARCHF3, CSRP1, SRA1, OR5J2, LARGE2, SLK, HTRA2, WRNIP1, MCOLN2, ILF3, SLC15A1, XIAP, SLC25A13, NPAT, RASEF, LTV1, FBXO7,
SDCCAG8, ARMC6, PRRX1, RRS1, MBD3, CASKIN1, MSRB1, GOLGA7, USP4, JADE2, ANKZF1, GNL3, NIPSNAP2, CAND1, P2RX7, FERMT1, CFAP45, TBC1D13, TRPV2, ZNF565, PRXL2C, CRNKL1, RPS14, BCORL1, CATSPERB,
METTL27, TPRG1, OR51I2, CHCHD5, MBNL3, SLC25A53, CPA3, IFIT2, CD300LF, CATSPERD, COX7A2L, TMEM11, TRIML1, MED30, STK26, TBC1D25, CHL1, DRD5, ARIH2, MSANTD4, OR13D1, SORCS1, FAM90A1, NPC2, CDK1,
EIF2AK1, MAD1L1, NGFR, TMEM273, RPL7, AGBL4, ROPN1L, AQP3, PRR23A, BTBD6, COQ5, PRDX2, RNF122, PRPH, FOXI2, SELPLG, PISD, ALK, ADAD1, SSBP2, LMO7, EIF3E, SCN5A, CDO1, ATAD2B,
LSS, ESCO2, GBX1, ALAS1, ZBBX, TRNT1, SMYD1, ALDH3A2, GTF2A1, PRPH2, EEF2, CLIC4, ELP4, MYCBP, EIF2AK3, ENY2, TEKT4, SDHC, ZNF667, PLCB2, BLTP2, RCCD1, ACY1, PHRF1, ARL1,
PHB2, IFT52, XCR1, ELFN1, CUL2, RMDN1, PRRT4, CBR4, GPRASP1, RPL14, RPL21, CTBS, CCDC42, NXPE4, INSYN2A, ADCK1, NRN1L, ATXN2, PAQR5, E2F8, USP51, CRACR2B, TMEM120B, GLOD4, BZW2,
TECTA, MFNG, ARL6IP5, GAS2L3, OAZ1, AURKC, SYTL1, MRPL50, MSC, FCER2, ZBED3, HEXA, ADORA2A, TSR2, TMOD2, VAMP4, TNFAIP2, PJA2, RABGAP1L, ARRDC3, TBC1D7, TRIM50, CCDC148, LDB1, GSTZ1,
FUT2, TFPI2, CPLANE2, PKM, EPB42, SSUH2, NDRG4, TXNL4A, CALN1, CDC37, PPP2R1B, MYO1D, HSD17B4, UQCRFS1, MARF1, RNF216, KRT34, TRIM40, ZDHHC17, B4GALNT3, TRMT2B, TIPIN, SMARCC1, SIX3, ZNF518A,
RNF152, MDP1, MSX2, RASSF10, PTGFR, CLPX, GPX1, P2RY12, OLA1, LDHD, PIN4, TMEM263, TPMT, HDAC2, ABCA13, DCAF6, LRRCC1, MUC5B, WDR72, ZCWPW2, OLFML1, ATP6V0A2, EPCAM, MORC1, CXCR6,
UTP11, GAL3ST4, LAG3, OOEP, OR2T8, CFAP20DC, SASH1, ADGRG3, NAGK, GUK1, IMPG2, MED20, MRRF, DKC1, VDAC1, FAM234B, FEZ1, MAP2, PCNA, ABCG1, TRPC5, PPIA, MBLAC2, UPF1, NTRK1,
RP9, CD44, CWC22, TUSC2, QRFPR, TAS2R31, DUSP29, TACR1, SIN3B, MEX3D, MMRN1, MGST2, ADA, AP3D1, SCIN, CD68, PIF1, GAPVD1, RP1, PLIN2, OLIG2, RNF214, TCERG1, ADCYAP1R1, HEXB,
TNFRSF1A, ELK3, ATP5MC1, OR51F2, AS3MT, C1QBP, PDRG1, UCMA, DNM1L, OVGP1, TP53INP1, NDEL1, TCP11X2, ARHGAP19, DPPA5, MFSD11, IL5RA, TYSND1, DRD2, SLC32A1, MRPL1, PIH1D1, SLC44A1, PRKAG1, RETREG3,
GPSM3, HMCES, FAM169A, CLRN1, MYRF, MARCHF6, MTMR7, SLC28A1, PIDD1, MAT2A, MSN, ZNF217, SDCBP2, CZIB, IL13RA2, PTGER3, FBH1, NME4, GJC3, PRKACB, PFKFB3, CPNE5, ARHGEF16, PABPC4, MRPS18C,
EPB41L2, GRPEL2, SMAGP, LRRIQ1, B4GALT4, DOK1, SLC35F1, REC114, NCBP1, SPTA1, SGK2, OR7C1, UCN, SLC2A10, MPHOSPH6, MID1IP1, CLDN14, MND1, CYC1, ERBB3, LYZL1, PSPH, LZIC, PRMT9, OCA2,
GPKOW, ZNF32, MAP3K21, AMIGO3, AMBN, DDX19B, FNDC7, ZPBP, TSPOAP1, TCAF1, BPIFB4, AQR, FABP1, F5, LOC102723545, STYK1, RFTN2, FRMPD1, EPHA5, SEMA3C, TRAIP, CST3, ABHD15, ULBP1, TPK1,
KCNK18, SLC25A21, POMGNT2, BUD13, ACER2, OR10S1, ZBTB17, CHP2, RPL19, CADM4, CLDN11, PEX6, ISOC1, RORC, ADCY5, SEMA3A, TAC3, SUCLA2, DHX34, BNIP1, PTPDC1, GBP5, DHRS13, EMX2, TRAF1,
RHOBTB3, RAD21, PLAAT1, FZD10, GABRG1, ERAL1, USP22, KIZ, SPTAN1, LECT2, SYCE1, TRIM38, TSPAN3, ZNF35, PDE12, BATF2, TIMM17A, STAG2, CD209, LYPD1, MRPS24, ZNF488, PDE6D, CRISP1, RTKN,
RBM28, RSL24D1, C5orf52, HOXD8, CACNA2D2, TMEM54, BMPR2, CALML5, TGIF2LX, SLITRK4, EIF4E3, AKR1C4, TXNDC2, CCPG1, SCUBE3, NYAP2, TRPM1, OGDH, AMBP, SEMA3E, RLF, ZNF212, ANKLE2, ST6GALNAC6, NCKAP5,
TCP1, NUDC, KCTD2, ANKRD28, EIF4G2, MPST, EIF3G, FAM110C, BROX, LRRC55, ZNF613, GPR83, VNN1, METTL21C, FAM229B, EFNB1, CREB5, CD300C, AK2, FOXO3, EDA2R, F13A1, RGS13, UQCRC2, TOR3A,
FYCO1, TBC1D1, KLRD1, PSD, NAT8, ZNF606, FAM234A, NR1I3, INF2, AFF3, PCF11, MRNIP, F9, RALGAPB, EHD1, CDK11A, AP5S1, ZZEF1, MEAF6, SNAPIN, GPR150, TMC1, KDM2A, TOMM70, DAZ2,
MOV10L1, SLC46A2, CKB, POGLUT2, SPRYD7, PLCG1, IKZF2, ZNF180, MALT1, ZBTB14, PSMD7, ANG, STARD6, ERAP1, HSPH1, PTP4A2, TCF25, TUBGCP5, NPC1, MME, VASH1, ZNF566, LMO4, SHMT2, DECR2,
ING4, CMPK1, TSNAX, NXPH3, DOCK10, DKK2, SYNDIG1L, EVI2A, BAX, AGA, NPAS1, UBTF, CD9, CDNF, RUSC2, FNDC3A, GNA13, PHC1, PPP1R2, ATG16L1, PHF10, FUCA1, ZNF274, TXNDC15, VPS28,
PIK3R6, FAAP20, CFAP100, PTBP3, RPRD1A, RHOQ, JAGN1, SOX10, RGS17, LKAAEAR1, TEKT3, POU5F2, AREL1, EFNA1, RCOR1, KANSL2, MOCOS, UCN3, MCOLN3, WDR36, ZCCHC7, DLX6, LIMD2, BCR, CRHR2,
ZNHIT1, RASD2, PHF21A, ELP6, SLC5A7, VPS54, DNM1, C3orf70, SFI1, HSF2BP, PLEKHG6, PBX3, UHMK1, BPIFB6, SMARCD3, CDC16, ADAMTS4, RAVER1, DBX1, LEPROT, EZH1, SLC38A10, CD19, ZNF383, MAGEH1,
DDIAS, ZMYND10, ANKIB1, PRSS41, IP6K1, LAX1, CDH17, ATPSCKMT, NRAS, GPRIN3, ACBD6, SECISBP2L, CHID1, NEU2, C10orf53, CTSF, DGKQ, COMMD1, TXNDC5, ZNF22, TLE5, RAB31, IRAK1BP1, REEP2, IFNA4,
KANSL3, ADD2, FGFBP1, UPF3A, TADA2B, RDH10, SMAD7, SLC4A11, SHTN1, CASZ1, OTOS, RAB3IP, RPUSD4, AVEN, HSF5, SLC2A2, MRPS31, RAB24, EEF1AKMT1, KRT80, FZD9, ZFP3, SUN2, GMNC, KCNJ16,
DDX24, COL22A1, SLC22A23, SLC1A5, NDST4, LPAR2, CLEC4M, CRX, SPATA20, CDC42EP2, DTNA, TNFSF12, ZBTB39, FBXL20, LHX6, COMT, ELMO1, TDP2, SULT1C2, IFTAP, SOX18, TSHZ1, SPAST, MAP7, TMC3,
SLC13A1, AMIGO1, KCTD6, FOXN2, SPACA1

Low expression (730):
APBA2, SLC7A6OS, KASH5, CXCR2, HOXB6, ADAMTS14, FFAR3, THRSP, PAK4, FAM162B, RNF144A, LATS1, SPEM2, UBASH3A, TMED9, CCR10, TNFSF18, PKD2L1, AGTRAP, YTHDF2, DCDC1, PCSK2, WNT7B, ATRX, DYRK1B,
ORAI1, BOK, PANX3, PPIH, LOX, C11orf52, PCBD2, FCRLA, CCDC28B, ANKRD49, GPC2, DCAF12L2, TTN, SMAD9, CNIH2, METTL14, P3H1, SULT1C3, IFT172, LIPI, UQCC6, LYRM1, DRC11, SPATC1L, ANXA1,
FAM78B, POU2AF2, POU2F3, VPS13B, TICRR, CLDN23, STARD13, SMG1, KATNIP, TMCO5A, ZNF518B, EMC10, CARMIL2, FAU, ASF1B, FAM3B, EPO, SNRPA1, FGF8, FTH1, KBTBD12, AMTN, LMX1A, ZPR1, CD109,
DCX, SPRY4, EIF2S2, ARSJ, CCDC9B, PIK3AP1, TASP1, NANOS3, C2orf42, CHTF18, SFPQ, NUDCD2, TRMT11, USP21, ENSA, LGR6, TMEM89, ADAM21, TPD52L3, ARMCX5, PTCRA, DTWD2, LOC100129520, REG1A, CCL17,
CRLF2, DNAAF5, PUDP, STX1B, BCL6B, ZCCHC17, ZSWIM9, VGLL1, MINPP1, IMPDH1, GATA2, LNPEP, UAP1L1, SMPX, ANGPT4, LOC101929327, CHCHD4, MTFP1, UGT2B10, APOC2, PFKL, ZNF267, DYRK1A, DMAC1, NAPSA,
ZNF2, NRN1, TMEM252, COL5A1, LOC100507656, ANKLE1, RPA2, NTRK3, PM20D2, OSTN, TOM1L1, PTPRA, PCDHGB1, CIZ1, SLC5A1, TCTN2, PIK3C2G, MIER1, SCNN1A, TESPA1, MYL6, KIF12, GLDN, ZBTB25, CMAS,
FCGR2A, STK40, CDIN1, FUNDC1, KCNH7, COQ3, BCL2A1, DNAL1, FOXA2, WFIKKN1, NCF4, ARHGAP32, TNXB, TJP3, USP15, CRYGN, DNAH9, CCNE2, PDIA6, SAG, YTHDF1, PHF2, PAH, LAYN, STK11IP,
B4GALNT2, VSTM4, HOXA3, GNL2, SULT2B1, CASP14, CA8, LRR1, MMP3, MGA, STYXL1, TNNI3, CHRNA3, PLEKHM3, EMILIN2, PPL, QRICH1, PLEK2, CASTOR1, FYB1, MAPKAP1, BRD3, CYP24A1, EPC1, PFDN4,
CIB3, NUFIP1, MCCC1, ZC4H2, OXA1L, NEK8, NR1D1, TBCB, RNASEH2B, TLCD3B, CD3G, COXFA4L3, PNKP, LRG1, GOLGA5, USP27X, TUBGCP2, TMIGD1, CDC50B, DTYMK, LANCL1, PCK1, PCDHGA3, OR10Q1, GP1BA,
SMYD4, BICRA, HERC4, IL1R2, SUB1, BTBD1, DECR1, P2RY10, ZBTB7B, PPP1R9B, CDK2AP2, PHF5A, HECW1, BSDC1, WDHD1, PRDM15, ZP3, LPAR6, KPNA4, TARDBP, TCEA3, DRC4, TOP1, SRR, ZC2HC1C,
OVOS2P, IMP3, RNF126, DRC3, KCNN3, MNS1, SPDEF, EPHB3, CDC26, FCHO2, TLCD4, PTS, RPE65, LCN10, PCID2, CYP4F2, DEPDC7, SLC7A7, DNAAF11, RPGRIP1L, SFRP2, NUDT4, UBALD1, GPC6, PPARGC1B,
CELSR1, CALHM2, SV2B, TM7SF2, PROP1, FAIM2, SLC6A14, DPM2, SARDH, CSNK1G2, SYNPO2L, DMTF1, CCDC71L, TADA3, RBPJ, RBBP5, SLURP1, TOR1A, ZBTB7C, PTPN22, CHD1, TEX2, MKNK2, ADAD2, DPT,
AKR1D1, SNX9, ZNF143, CDX4, INCENP, ATXN7, AXIN1, CNTF, BRWD3, VCPKMT, CD40LG, EARS2, NEURL3, SLAIN2, PCGF3, PPIB, UBXN2A, CDCA8, FTCD, LGSN, CARNMT1, AGO1, FASTKD5, MYO1E, NUBP2,
TFE3, ZNF513, ITSN2, JPH2, RGMA, LETMD1, KLC1, PCDHAC1, POM121L2, SRPRA, TP53I13, RTP1, CABP4, CLEC4D, WWC1, RABL3, PSKH1, DRG1, FLYWCH2, VPS26C, TMEM121, GATAD2B, PIGN, ADH7, MS4A7,
PADI4, MTA2, CCDC185, CFAP36, PNMA3, LZTFL1, IRF7, FIGNL1, TEX35, PCDHB1, MIA2, ZSCAN10, PGC, NOAZFP, LRP2BP, CLCN7, WARS2, EDDM3B, BCLAF3, CYB5D1, TYK2, TEX47, EPOR, SLC7A8, ZNF251,
CHAF1A, COL2A1, PSMB9, KRT71, SGSM3, TLL2, SELENBP1, SULT1B1, RHOJ, SACK1C, DTX4, CPSF2, CEL, ATP2B3, THG1L, C16orf54, SNAP29, SPMIP5, SLC60A2, IL23A, TMTC3, SAYSD1, EEF1D, KLHL9, CAVIN2,
TIGD5, POU4F1, POLD2, MAP3K20, SLAMF6, RUVBL2, HTR5A, SRPRB, ITGA2, ZNF182, DMRT2, RASAL3, CNTLN, GNGT1, ABT1, ARRDC2, INVS, SDR42E1, SRSF2, NANOS1, ADTRP, VAMP3, OR52L1, ATG9B, TRIM3,
HLA-DQA1, SLC5A2, RBM48, PIK3CG, USF3, FKBP15, SPATA3, CEPT1, ROCK1, RAD17, RNASE1, SARM1, INTS12, MAB21L2, WDPCP, SUSD2, RALGPS2, SCAND1, NXT2, HNRNPAB, SSH1, IGLON5, RBM27, SNX11, LMCD1,
BAZ2A, LTC4S, CBR1, UGT2B17, RPRD1B, MACROH2A2, MAP3K8, SOWAHB, CETN3, PDIK1L, NTF4, EPB41L5, CCKAR, TBC1D23, ZNF879, DNAH6, HMGCS2, ANXA4, KCNJ3, SSBP1, RUBCNL, DISP3, BMF, EIF1AY, FNDC9,
AASDHPPT, NLRC3, GUCD1, RBM38, VWA5A, SLC25A30, TSPAN11, ZNF502, ITGA7, OR4N5, CNTN6, IBSP, RPL5, TTLL10, NR2C2AP, ODF2L, OAT, RAD51B, PXMP4, LUC7L2, HCK, UBE2D3, RBM17, SPATA9, ERN1,
NUAK1, SLC38A5, SCP2, FKBP6, PHF8, IGFBP5, CYP2E1, COXFA4L2, GATA4, RAB39B, USP36, HIVEP1, PPT2, NUP153, ETV3, C5AR2, PLA2R1, CHD4, CIMIP2B, PCDHA12, EMG1, EFNA3, KDM6A, TSGA10, HORMAD1,
VCP, ZCRB1, METAP1, MRGPRG, CREG2, VWCE, GAREM1, PIRT, DDIT4L, UBIAD1, RASL12, TWNK, LOC100129924, PATE2, MGAT4B, TSLIG2, NEK9, DIS3, TCOF1, PRSS45P, SPICE1, LY6G5C, MAP2K7, H4C16, TAAR2,
ZNF770, ORAI2, EHBP1, CLYBL, NFIB, DTX3L, PYCR1, SHARPIN, ANAPC1, NAB2, B3GNT5, SH2D4A, PATL1, RNASEH2A, NR1I2, TNN, TUBAL3, IFNK, NDRG3, PAX2, PLA2G10, S100A4, PALM3, PRLHR, METTL2A,
CNRIP1, GLIS1, TBC1D8B, ANGPTL3, ZNF277, MYH13, ATG7, CFAP52, CUBN, NTM, RAD1, MGAT5, NRCAM, HUS1, METTL5, FUT4, KCP, POMT1, MYBPH, TTF2, MRPS15, KRABD3, KRT75, RNF208, PRELP,
AIPL1, TMEM102, CYTH1, RYR1, DPP3, ZNRF1, AUNIP, RD3, MESP1, TCF19, CDK6, PRPS2, USO1, CD247, VWDE, ARHGEF17, NCK1, CIDEA, PLA2G4B, CBX3, CHGB, GJA3, LCTL, PPP4C, PIK3CB,
SCAMP4, STK11, CYP39A1, UPK3BL1, CDK15, GID4, CDK5, CDCA4, CSDC2, FARP1, SPIRE1, PCNX1, FLJ22184, ADAMTS17, ASPDH, VEGFD, MMP7, PBDC1, KDM4D, KIF17, DAPP1, MTCL3, NLRX1, NUMB, CSF2RA,
C8orf33, SCN3A, KDM3B, SPATA25, TRPM7, KLHDC9, KATNBL1, NECTIN1, LMOD2, ANAPC11, PMM1, SLC35B2, SLC16A10, LMNA, DDX55, MCM3AP, PPM1G, PRICKLE3, SRPK1, CIMIP4, CDC7, SATB1, TRIM68, TNNT3, GREM1,
POLR3G, SMTNL1, KMO, TRIAP1, UBAP2, GNPDA2, SH3BGRL2, UGT2A3, THAP7, ARHGAP21, PNN, RPS7, DDX19A, ADCYAP1, PILRB, VARS1, GSDMD, THUMPD2, PCDHA6, RARS1, TMEM243, CHMP2A, ZBTB6, BARX2, ADAM15,
CDK4, ZDHHC4, DUSP3, RECQL, ZFP1, CD7, MLPH, CHFR, COLGALT2, PNRC1, MOSPD1, MAP4K5, NLRP9, LYRM4, CLEC14A, ZNF469, MIER3, SYNE1, RNF133, BET1, CTNNAL1, MXD3, ABRA, LAT2, DKK1,
CCDC77, TNK1, CFAP161, FAM216A, ZNF260
